CAND1 (Homo sapiens): relations recorded in MSigDB transcription factor motif sets

CAND1 has its expression controlled by E2F1; E2F4; EGR1; EGR2; EGR3; EGR4; GFI1; GTF3A; RB1; SP1; TFDP1; TFDP2.